# GTEx Lung 20-29 vs 40-49

Organism: Homo sapiens
Source: Enrichr library GTEx Aging Signatures 2021
Set type: genes differentially expressed between older and younger samples
Resource: https://gtexportal.org/

Up-regulated or higher (250):
ADGB, ADGRF2P, ADGRG4, ADH7, AKAP14, ALOX15, AMTN, ANKRD66, APLNR, APOBEC4, ARMC3, ARX, AVPR1A, BARX2, BBOX1, BPIFB1, BPIFB2, BTG4, C11orf16, C11orf97, C1orf141, C1orf87, C1QTNF8, C6orf118, C7orf57,
CACNG6, CAPSL, CATSPERD, CCDC160, CCDC187, CCDC190, CCDC33, CDH8, CDHR4, CELA2A, CELA3A, CELA3B, CFAP100, CFAP107, CFAP157, CFAP276, CFAP299, CFAP43, CFAP47, CFAP52, CFAP65, CFAP74, CFAP77, CFAP95, CFAP97D2,
CHP2, CHST9, CIBAR2, CIMIP1, CIMIP6, CLCA2, CLDN8, CLEC4OP, CLPS, CLXN, CNGA3, CP, CRISP2, CWH43, CYP24A1, CYP2A13, CYP2F1, CYP4F11, DCDC1, DDX3Y, DGKB, DNAAF1, DNAAF6, DNAH10, DNAH12,
DNAH3, DNAH9, DNAI1, DNAI2, DNMBP-AS1, DPP10-AS1, DRC1, DRC7, DYDC2, ECT2L, EIF1AY, ENKUR, EPHA5, EPHA6, EPHA7, EPPIN, ERICH3, ERICH5, ERN2, EYA1, FAM216B, FGF14, FMO6P, FRMPD2, GAS2L2,
GLB1L3, GLYATL2, GP2, GPR15, GPR87, GRM7, GSTA1, GSTA2, H2BC26, HABP2, HNF4G, HOATZ, HS3ST6, HTR3C, HYDIN, IL12A-AS1, INTS4P1, KCNH5, KCNJ3, KCNK2, KCNMB2, KDM5D, KIAA2012, KRT40, KRT42P,
KRT5, LDLRAD1, LHX9, LINC00939, LINC01108, LINC01267, LINC01732, LINC01915, LINC02532, LOC100533629, LOC101927825, LOC105371267, LOC105374042, LOC105378318, LOC442028, LOC729654, LRRC26, LRRC74B, MAP3K19, MAP3K2-DT, MARCHF10, MCIDAS, MIR205HG, MORN5, MPPED2,
MS4A8, MSMB, MTHFD2P1, MTND1P23, MUC16, MUC5AC, MUC5B, MUC7, NELL1, NHLH2, NKX3-2, NLGN4Y, NR4A1AS, NTRK2, NWD1, OSTN, OTX1, P2RX2, PAX1, PCDHA2, PIP, PLEKHG7, PLEKHS1, PLG, PNLIP,
PNLIPRP2, PPP1R42, PRKY, PROM1, PRPH, PRR15, PRR18, PRRG3, PRSS1, PRSS2, PTCHD4, RAET1K, RBM20, RERGL, RIIAD1, RPL11P1, RPL13AP17, RPL21P54, RPS16P4, RPS4Y1, RSPH10B2, RSPH14, SCGB1A1, SCGB2A1, SCGB3A1,
SEC14L3, SERPINB11, SERPINB13, SERPINB3, SERPINB5, SERPINI2, SIAH3, SIX1, SLC14A1, SLC9C2, SMARCE1P1, SNORD14E, SNTN, SOX2, SOX21, SPAG17, SPAG6, SPATA4, SPATS1, SRD5A2, SRGAP3-AS2, SSUH2, STMND1, STOML3, TEKT1,
TEKT4, TEX26, TGM3, TMEM130, TMEM190, TMEM212, TROAP-AS1, TSPAN19, TTC29, TTC9-DT, TXLNGY, UCN3, UGT2A1, UNC5D, USP9Y, UTY, VN1R85P, VTCN1, VWA3B, VWC2, WDR38, WDR49, WFDC6, ZBBX, ZMAT4

Down-regulated or lower (250):
ABCA3, ABCC8, ACOXL, ACTL11P, ADCY8, ADIPOQ, ALPP, AMBP, ANKRD33, APOBEC3B, ARGLU1-DT, ARHGEF35, BPI, BRINP1, C11orf91, C18orf63, C2orf80, CA1, CALN1, CCDC196, CCDC87, CCK, CCL20, CCL22, CCL23,
CCL24, CCL3L3, CCL4L2, CCL7, CD177, CEACAM8, CH507-42P11.6, CHI3L1, CHRNA2, CLLU1-AS1, COL11A1, COXFA4L3, CRTAC1, CRYBG2, CSF2, CSF3, CSPG5, CST2, CT45A1, CT70, CTAGE15, CTSG, CYMP, CYP1A1, DEFA1B,
DEFA4, DEFB4A, DEFB4B, DMBT1, DRC11L, DSCAM, EDN3, EIF5AP2, EPGN, F11, F3, FAM90A11, FASN, FFAR1, FGL1, FUT3, FUT5, GATA4, GNAT1, GOLGA6L2, GPR3, GTF2IP14, HAMP, HHLA1, HLA-DRB6,
HLA-G, HNRNPA3P14, HOXC9, HP, HPN-AS1, HPR, HSPA8P7, HTR2C, HTR3A, IGF2BP2-AS1, IL1A, IL1R2, IL21-AS1, IL25, IL33R, IL4I1, IRX6, KAAG1, KCNJ11, KCNQ3, KCTD8, KRT16P3, KRT18P10, KRT18P29, KRT18P38,
KRT18P65, KRT7, KRT7-AS, KRT87P, KRT8P37, KRT8P7, LAMP3, LENEP, LHX3, LINC00460, LINC01107, LINC01224, LINC01714, LINC01811, LINC01913, LINC01979, LINC01990, LINC02177, LINC02560, LINC02621, LINC02749, LINC03040, LIPG, LOC100419928, LOC100421817,
LOC101927571, LOC101927972, LOC105370531, LOC339685, LOC339966, LOC644090, LOC645433, LRRC52, LRRC8E, LRTM2, MAG, MAP3K15, MMP12, MMP8, MMP9, MOGAT3, MPO, MS4A6E, MT1M, MTCO2P33, MYT1, NAPSA, NIFKP8, NIPAL4, NR5A1,
OLAH, OLFM4, ONECUT3, OR52K2, OR52N3P, ORM1, ORM2, PACRG-AS3, PADI4, PAWRP1, PCDHAC2, PDLIM1P2, PDZK1IP1, PEBP4, PEG10, PGC, PI3, PICSAR, PKLR, PLAAT5, PLAC1, PRSS8, PRTN3, PTX3, QRFPR,
REN, RFTN1P1, RN7SL403P, RN7SL775P, RNASE2, RNASE3, RNF17, RNU4-47P, RNU6-882P, RP1L1, RPL10P1, RPL34P24, RPL35AP10, RPL7AP55, RPLP0P3, RPLP0P5, RPLP1P3, RPS28P5, RPS2P48, RPS2P49, RPS5P8, RPS6P16, RPSAP7, SDR16C5, SEMA5A-AS1,
SFTPA1, SFTPA2, SFTPB, SFTPD, SGPP2, SH2D5, SIGLEC12, SLC22A31, SLC26A9, SLC28A2-AS1, SLC34A2, SLC38A8, SLC46A2, SLC6A14, SLC6A3, SLC7A10, SNORD96A, SNRPF-DT, SPATC1, SPTA1, STC1, SYT3, TAF7L, TAFA3, TBC1D3F,
TBX22, TENM2, TFCP2L1, TGM4, TM4SF4, TMEM163, TMEM235, TMEM239, TMEM72, TOMM20L, TRIB3, TRIM10, TRIM15, TRIML2, TSBP1, TSPO2, VAV3-AS1, WFDC3, WIF1, WNT9B, XAGE2, XAGE3, XIST, ZFP42, ZP3RP
